Cell type: M2 macrophage, Brain, Lung Cancer
Species: Homo sapiens
Database: CellMarker 2.0
Cell Ontology: CL:0000890
Papers: Nicotine promotes brain metastasis by polarizing microglia and suppressing innate immune function. The Journal of experimental medicine 2020 (PMID 32496556)
Tissue: Brain
Condition: Lung Cancer

Marker genes (1):
- ARG1 (arginase 1): experiment (PMID 32496556)
